GO0045955 negative regulation of calcium ion dependent exocytosis
Mus musculus, miEAA, miRWalk GO mature

microRNAs (7):
- mmu-miR-146a-5p
- mmu-miR-15a-5p
- mmu-miR-181a-5p
- mmu-miR-470-5p
- mmu-miR-34a-5p
- mmu-let-7b-5p
- mmu-miR-223-3p
